Gene list: positive regulation of signaling
Species: Homo sapiens
Database: Harmonizome dataset GO Biological Process Annotations 2015
Description: Any process that activates, maintains or increases the frequency, rate or extent of a signaling process. (Gene Ontology, GO_0023056)
Link: http://amigo.geneontology.org/amigo/term/GO:0023056
Set type: biological process

Genes (1349):
PHPT1, ASPNAT, SYNJ2BP, MMD2, CSF3, AXIN2, RICTOR, FGFR4, RELN, NLGN1, RAPGEF1, PSMB4, GSK3B, SH3BGR, FOXA2, NODAL, CHI3L1, TESPA1, AGPAT1, TREM2, ZNF205, AGT, ARHGAP8, SLA, GAREM1,
NOX1, TNFRSF19, USP17L2, TLR9, CCDC22, PSMA6, IRAK2, PIK3R1, ADAM8, NEK6, DEDD2, S100A8, SORBS1, KLK14, RHOA, SECTM1, ASPM, CNTF, ANKRD6, CRLF3, MAP3K10, IL6, WNT4, ADCYAP1, BMPER,
SMAD3, LPAR3, BAK1, YWHAQ, IL3, IFT88, BMP7, CASP8, TNIK, MAP3K12, ADAM9, TAOK3, GRB7, IGF1R, FBH1, BNIP3, CNTNAP1, CARD11, NTRK2, RARA, PRL, FGA, SERPINF2, ZRANB1, INSR,
CDK1, PLAUR, DDX5, TBK1, RHEB, PSMD14, ABL2, PTK2B, SLC24A2, FGFBP1, GRIK2, IL26, DAB2, LAMA2, ANKRD1, CANT1, GHRH, GIPC1, CRK, SIAH1, SNW1, WNT2, RAP1B, PTH, BCLAF1,
ITM2C, TNFRSF12A, ESM1, WNT8A, SLC44A2, CRKL, JUP, TRIM62, PTGIR, PIK3CG, SCIMP, PSME3, HACD3, GALR1, SRC, P2RX3, MAP4K2, UBD, MDFIC, DLX5, DSTYK, ADORA2B, EEF1D, PXN, FGF10,
TRADD, SELP, HPX, TNIP2, IL6R, CDK10, ERP29, RACK1, STX3, TRPS1, C1QTNF2, LFNG, KLK5, OXCT1, PRKRA, MDFI, BANK1, BUB1, LEFTY2, AMER1, CSNK2A1, DIRAS1, LEFTY1, PRRX2, RAF1,
HBEGF, AKAP6, SHB, APOA1, RELA, HFE, TIRAP, S1PR2, TFAP4, MYOC, ABRA, GFI1, ADRB1, STX1B, TRIP6, S100B, NDFIP2, PLCG1, MAPKAPK3, TRIM5, FGF21, KL, PSMA7, AGPAT2, SMURF2,
GAB1, PSMD11, OSBPL8, ERCC6, MSTN, TARDBP, PARP1, BCL2L1, NKX3-1, NR2E1, CD8A, ESR1, DUSP22, BAG4, EIF2AK2, C1QTNF1, ADORA1, P2RY1, IRF3, SKIL, NACC2, SLC35H1, CCL2, BMAL1, AKR1C2,
DAPK3, ZP3, C1QTNF12, AAK1, SEMA4C, MED1, HEXIM1, WWC1, MT3, FOXD1, TNFSF14, RASGRF1, C3, MAS1, WNT10B, CAPN10, KIDINS220, MBD5, FCER1A, PSMB5, PRKCA, ASXL2, S100A4, DLG4, PSMB11,
CDC42, LIF, CA2, BMP8B, IGFBP3, BMPR1A, HGF, PFKM, TP53INP1, LRRK2, TLR7, CTH, PHIP, MAP3K19, GLUL, NLRC5, SBK2, FIS1, PRKD1, ARL2BP, NFATC4, SLC30A8, AKAP5, UBA52, PSMA8,
CYP27B1, SEMA4D, TOR1A, CDKN2AIP, STAT3, CTNNB1, CFLAR, TAB3, EDA2R, MUL1, NPTN, RC3H1, BID, ZDHHC13, NMU, HRAS, DUSP15, FGG, GDF2, MAP3K4, TRAF6, GRM5, SHH, RNF111, CITED2,
P2RX7, RBPJ, MYRIP, ABL1, PSMB1, CARD14, ACKR3, UBE2I, ENG, RSPO2, GRB10, RASGRP4, ERBB4, MAPK14, PSMA4, CITED1, GRAP, PLK2, ZBED3, IRS4, PPP1CA, ACVR2A, MYO1C, DRD4, ADRA2A,
P2RX5, TGFBR3, S100A7, ADA, DUSP19, TLR5, MADD, MAP2K6, SHC2, PSEN1, NDRG4, PLA2G1B, LEP, BRAF, NOS1, NEURL1, VANGL2, IGF2, IFNB1, KCNN4, MEF2C, PPP3CC, PRKD2, SFRP1, LYN,
ILK, CD36, PSMA1, DHX58, PSMD7, PLEKHF1, UBE2O, NUP62, SOCS2, MCU, PDE5A, IRAK4, SLC38A9, SORBS3, C5AR2, GIP, SH3BGRL, EPGN, PSEN2, IL12A, IL23R, GDF11, PSMB7, SFPQ, LRG1,
NLGN3, IGFBP5, MAP4K5, ITGA8, VEGFA, FRAT2, PTPRC, SLC35B2, LHCGR, MIER1, PDCD10, TRIM16, MID1, CTSH, ING5, BLNK, SOS2, C18orf32, TNFSF11, SERPINA12, TP53, GCNT2, CHSY1, KANK1, PDGFRA,
VAMP2, WNT7B, ALOX15B, EPO, ZAP70, SOS1, AKT1, PMAIP1, PLCB1, SH2B2, BMPR2, ITSN1, F2R, UCN3, GHR, ECE1, PTPRJ, AACS, ERN1, ATP6V0C, CRHR1, PARK7, LGALS9, FZD2, TMOD2,
RAPGEF2, EI24, IL1RN, FAS, SKI, HIF1A, CD81, GADD45G, MAP3K3, EPHA8, INS, NRAS, APOL3, ARHGAP4, WNT7A, SIRT1, ADIPOR1, SASH1, CD24, IKBKB, MET, NR2C1, FZD8, CYP1B1, MAGED1,
MAP2K5, WNT5A, E2F1, GSN, CIDEB, INHBA, GPER1, CCN2, DYNLL1, IGFBP4, ITPKB, SOD1, IL11, CYLD, CD38, TRDN, RAB8B, PPP2R1B, IL21, PLA2G6, GH1, CSNK1A1, MAP3K11, PAX6, LDLRAP1,
SPRED1, PPP3CB, STK4, CHUK, DOC2B, RIPK2, LIMS1, NPS, EGFR, SHANK3, FKBP8, MSX2, NRG1, CMTM3, SYT1, NTF3, TNFRSF10A, RRAGD, YWHAH, EMP2, TRIM15, OGA, DMTN, GNG3, PDGFA,
FZD1, S100A12, GPR55, G0S2, TNFRSF1A, TSPAN6, PSMC4, LCK, TXN, PDX1, DDRGK1, NHERF1, CASP1, GHSR, ASCL1, GRM4, FGF20, PSMB8, TLR4, EDA, RBPMS, FGF1, ING2, SNX4, HCRT,
MLST8, HCST, PSMB10, HTRA2, SPRED2, UTS2, RBCK1, TAB1, GRIK1, DIRAS2, PDE6H, IKBKE, CHD5, USP34, ZDHHC17, CARD9, PSMB9, PSMD1, RFNG, MAP2K2, FRAT1, SEPTIN4, MIB2, PSMD5, DRD2,
F2, PLAGL2, CD3E, FGF19, GHRHR, STRA6, PIK3R5, MESP1, CDH2, MFNG, ZNF423, RETN, DVL3, CCBE1, NOD2, MEN1, DBNL, PPP3R1, CD180, PSME4, CDKN1C, IL1A, SHOX2, TRIM32, ITGA1,
CRIPTO, PRKCH, DAXX, GPX1, ACVR2B, NEUROD2, RRAGB, SDCBP, MLLT3, C1QBP, CHN2, HPSE, SH2D2A, GHRL, UNC13A, CHP2, KLK6, UBE3A, KSR1, ITGAL, MAPKAPK5, DDX17, KMT2D, LGALS1, PLCE1,
HAND2, HAP1, PAK3, ATP6AP1, SEMA7A, CRH, GPLD1, SOX9, PSMC3, TRAF4, NOTCH1, SOX4, SPAG9, DRD1, PPP2R1A, PTPN6, FAM162A, IL6ST, MIF, ATP2C1, FGB, NMB, MAPK11, ADRA2B, MAP3K15,
TGFBR1, RSPO4, FCRL2, NOS1AP, MMP9, GDF7, FFAR4, UNC5CL, FGFR2, KLB, PRR5, DIXDC1, HYAL2, INHBC, STAP1, LITAF, IL20, TNR, BIRC3, TGFA, VAPA, ARRDC3, MYDGF, KISS1R, BLK,
FAM110C, ANGPT1, SH2D3C, BMP5, GAS6, NPNT, RASD2, CCN1, MBD2, LPAR1, NOTCH2, PAG1, VAMP8, XIAP, GRM1, WLS, LRP5, FGFBP3, HIC1, ZBP1, INCA1, PRKAA1, MAPK3, LGI1, MAPK10,
CD4, PROK2, ATP5IF1, MCL1, SNAP25, TRIM22, FPR1, PTGDR2, PSMF1, STK25, EIF2AK3, IFNL1, TNF, CBL, TFG, MALT1, ATP6V1C2, HTR2C, PPARD, PIK3R6, NLE1, TAB2, GDF1, TRAF2, CAV2,
PTGIS, TLR2, EIF2A, SIGLEC1, BAMBI, NRK, LRRK1, LPAR2, NGF, GDF9, GOLPH3, WNT2B, IL20RA, ITGB3, DDIT3, LAMTOR1, CRADD, CDC73, UBB, NRXN1, CD226, LIMS2, PSMC5, F10, TMF1,
TMEM101, C1QTNF3, NLRP12, MAP3K5, CAMK2D, ATM, RSPO3, MECP2, HMGCR, SULF2, TRIM39, MAPK8IP1, SAA1, DDX60, RHOC, PEA15, PIDD1, ARAP1, IRS1, PLEKHG5, FZD10, GAL, ALOX12B, IL23A, TFDP1,
JAK3, XBP1, MAP3K8, PIK3CB, IL15, EGR1, POPDC1, BIRC7, ASXL1, FBXW7, LMCD1, TP53BP2, RYK, CASP2, FGR, PSMD13, NR1H3, MINK1, MAPK8, SMARCA4, PDGFRB, THBS1, SEMA5A, SULF1, MST1R,
PINK1, HTT, FGF9, MACF1, SRI, FLT1, PSMD12, YAP1, RIPK1, ANKRD17, TRIM13, TLR6, SCRIB, SH3BP2, SMAD4, PSMA3, EDNRA, CSNK2B, GPR37L1, GPR68, TRIM38, PSMD3, ZEB2, AXL, EEF1E1,
F3, NFAM1, C2CD2L, MOG, PKN1, SYNJ1, SYDE1, KRAS, ELANE, VAMP3, TCF7L2, GADD45B, PYCARD, PSME2, LRRTM2, CCNQ, NENF, ACP3, RSAD2, KDR, NLGN2, TMEM198, RC3H2, GJA1, DISC1,
MOS, MAPK1, TNFRSF11A, FBXL15, COL3A1, MAP3K2, BMP10, NEDD4, MAVS, CCR7, LAMTOR4, SERPINE2, RAB3B, CTNNA1, NF1, KIT, PTPN11, MAPK8IP2, F2RL1, C5AR1, PAFAH1B1, INHA, TENM1, IL12B, AVPI1,
FGF2, FRS2, GIPR, STK11, INTU, LBP, SYK, PRKCZ, NSF, PLA2G2A, SPRY2, PSMD9, TBX1, PIAS4, RUNX1, DTNBP1, MAP3K20, GPRC5B, ARNT, GLI1, ITGB1, GPC3, SFRP2, VTN, PCK2,
TACR1, INHBB, MAP2K7, HSH2D, WNT16, NKD1, TMED4, PELI1, BMF, ADAMTS3, MAPK9, NOD1, MAP2K4, LSM14A, BIK, THPO, HTR2B, TNKS2, IRF7, XDH, BMP6, MAP3K9, GAS1, POR, RBP4,
EDN1, HRK, TICAM1, P2RX4, MAP3K21, TACR2, STK3, DCDC2, IL5, GDF5, ITGB1BP1, IL13, ZNF385A, GSX2, CIB1, GATA4, SKP2, TRAT1, TGM2, NGFR, IL1B, TTK, ULK3, DGKI, DNM1L,
ECT2, FLNA, CXCL10, SNCA, TLR3, DACT1, FZD5, MYOCD, OPRM1, RRAGC, STX1A, TGFB1I1, IL31RA, LGR4, PRKCB, BCL2, GPR37, LTF, CHN1, BMP2, MAP2K3, CD27, FADD, CNTN2, GNAI2,
GRAP2, ABCA7, PSMA2, CYSLTR2, SRPX, PSMB6, SHOC2, MC1R, TRIM8, MAPKAPK2, AKAP12, MAP2K1, CASP10, FGFR3, FAF1, TWSG1, CAT, GDF10, SFRP4, PML, HTR2A, DEPDC1B, STEAP3, UCN, IL10,
S100A9, NOX4, BRD4, CTF1, ILDR1, CSNK1D, ALK, RNF220, DBI, FYN, FGF23, ALOX15, CRHR2, IRAK1, PDGFB, CRB2, SHC1, RET, PSMD10, GDF3, TRH, RAMP3, BMP3, NTRK3, EZH2,
WWOX, SHISA5, ADRA1A, GDF15, BMP15, HES1, IL2, ATP6AP2, IL4, COPS8, PSMC2, BCL2L11, EFNA1, LGR6, CDKN2B, LRRTM1, LMO3, RPS3, FZD7, LAMTOR3, TRIM25, P2RX2, GCK, IRS2, CDH3,
NDFIP1, ZNF622, TIMP2, AFAP1L2, CARD10, NEK1, YWHAB, BAD, FZD4, EGF, DVL1, DVL2, AGTR2, ERBB2, PSMB2, UBR5, PDIA3, CXCR4, ZFP91, GSK3A, MAP3K6, CAMK2B, NRP1, TFF2, FASLG,
PTGS2, NTRK1, CDK5RAP3, APC, DCC, TRAF3IP2, WNT11, RMP64, PFKFB2, PDE6G, SLA2, SERINC3, ITSN2, CSPG4, PKD2, LY86, COA8, SH2D3A, ARHGAP1, TRAF7, CREB1, TNFSF15, ADRB3, FOXA1, MLLT11,
FKBP1A, GRB14, LANCL2, TAC1, MAP3K14, SPHK1, CXCL9, NCK1, SOX2, HIPK2, LAT, EVC, TEK, HCAR2, NMT1, EDN3, DAB2IP, TGFB1, ISL1, IFT80, CLEC6A, SERP1, CTSC, CSK, MYORG,
F7, WNT8B, ACVR1B, DNAJC27, UBE2N, ACVRL1, FGFR1, CSNK1G2, HTR6, IL18, PTK2, TAOK1, KIF7, WNT9A, PRR5L, PSMD8, LTBR, MAP4K1, PLA2R1, SALL1, SOX11, CXXC5, DYNLL2, ATR, ITGA2,
YWHAZ, MSX1, IKBKG, EREG, PIM2, PLXNB1, ADIPOQ, DKK1, SHARPIN, TMEM9B, CDON, FLT4, GREM1, CD44, DYNC2H1, CD74, BMP4, STK36, MTDH, MAP3K7, KHDRBS1, ADORA3, MEIS3, PSMA5, ARRB1,
RAP1A, DRD3, APAF1, COL1A1, LAMTOR2, ARL6IP5, OSM, ALS2, BAX, RASGRP1, RUSC1, LGR5, NR0B2, BIRC2, RWDD3, CD40, PIK3AP1, HDAC6, FLCN, MAL, PPM1A, PDCD7, MFF, ARHGAP6, DKK2,
TNFSF10, RSPO1, CARTPT, BIRC8, GDF6, IL18R1, MID2, VSIR, TGFB2, STAM, PLA2G5, NCK2, RAB3GAP1, SKAP1, RUNX3, AKR1C3, MAP3K1, STX4, WNT3A, NRARP, SLC20A1, TXK, IFNA2, UNC5B, PROK1,
GSDME, ICAM1, GPR183, SPIN1, STARD10, S100A13, KITLG, CLNK, CDH13, LAMTOR5, GOLT1B, HMOX1, IL24, CTBP2, TERT, PPIF, AJUBA, ARRB2, OXT, TRPM4, ACVR1, CD28, RRAGA, FLT3, RNF31,
EPHA4, PSMD4, PELI2, TPD52L1, MPP7, ECM1, AXIN1, UNC13B, PRKCD, EPS8, CCR1, CSF2, LY96, SMAD2, CREBRF, CCL5, PAK1, CXCL11, KIF5B, CLTRN, CTDNEP1, PRKCE, REL, CCL21, VAV3,
GFAP, LASP1, PSMC6, TP73, GLIPR2, ZSWIM2, TERF2IP, HDAC3, SNAP47, BCAP31, BMPR1B, NKX6-1, L1CAM, CA7, TNKS, WNT1, DLL1, FGF4, IGF1, PSMB3, TSPAN5, TOB1, IFT172, YWHAG, CAV1,
IQGAP3, EYA1, BCL10, PSMD2, TSPAN14, GZMB, IHH, RAD9A, C5, ADGRG1, RAC1, FGF18, PF4, MUC20, SLC9A1, PTEN, SH2D1A, SSTR4, GATA3, TGFB3, SMO, CLCF1, TP63, MAP3K13, LRP6,
UBC, HES5, MYD88, CD80, CCL19, JAG1, PPP5C, ITGA5, BMP8A, ADRA1B, CCL3, ROR2, TSPYL5, ADAMTS20, ADRB2, GRB2, LURAP1, PAK2, CRLF1, JAK2, CHRNB2, RASGEF1A, RIPK3, BST2, PSMC1,
NEK10, CSF1, HHEX, RASL10B, INHBE, RNF146, IFNG, MOAP1, PRKN, TAOK2, ITPR3, PDCD5, ERBB3, TNFRSF10B, RAPSN, CAVIN3, CD63, MAGI3, RGS14, MAPK8IP3, HOMER1, TRAF5, HAX1, SKAP2, CSF1R,
MTOR, ADRA2C, CAPRIN2, GADD45A, GLUD1, RPTOR, GCG, YWHAE, VAMP7, SLC1A3, EDAR, OXTR, SHANK2, SPOP, SFN, RPS27A, PRRX1, ADAM17, PELI3, PSMD6, IL19, PSME1, CC2D1A, NFKB1
